X-linked distal spinal muscular atrophy 3
Xenopus tropicalis, Alliance of Genome Resources disease annotations

A spinal muscular atrophy characterized by slowly progressive atrophy and weakness of distal muscles of hands and feet with absence of cognitive, pyramidal, or sensory impairment that has material basis in homozygous or hemizygous mutation in ATP7A on Xq21.1.

Identifier: DOID:0111196
Synonyms: ATP7A-related distal motor neuropathy; DSMAX; HMNX; SMAX3; X-linked dHMN3; X-linked distal hereditary motor neuronopathy
Parent terms: is a X-linked recessive disease; is a spinal muscular atrophy
Evidence codes: IEA electronic annotation

Associated genes (1):
- atp7a (ATPase copper transporting alpha): implicated via orthology, IEA based on ATP7A (Hsa), Atp7a (Mmu)
